Organism: Homo sapiens
Source: MSigDB 2026.2.Hs, KEGG MEDICUS pathways

Members (6):
ABCA1 ALOX15 CH25H MERTK NR1H3 TGFB1

Gene list: KEGG_MEDICUS_REFERENCE_ACTIVATION_OF_LXRS_BY_OXYSTEROLS
Pathway Definition from KEGG: Cholesterol -- CH25H -> 25HC -> LXR => TGFB1,ABCA1,ALOX15,MERTK. Activation of LXRs by oxysterols. Pathway ID: N01781. Pathway type: Reference. Pathway class: nt06535 Efferocytosis.
Exact source: N01781
